Organism: Homo sapiens
Source: Probes & Drugs

Targets (4):
- AKR1C3 (aldo-keto reductase family 1 member C3): biochemical pActivity 6.24
- SMN1 (survival of motor neuron 1, telomeric): biochemical pActivity 4.85
- AKR1C2 (aldo-keto reductase family 1 member C2): biochemical pActivity 5.96
- GFER (growth factor, augmenter of liver regeneration): biochemical pActivity 5.47

Compound: PD242584
